# positive regulation of fatty acid transport

Organism: Rattus norvegicus
Source: Gene Ontology annotations
Aspect: biological process
Evidence codes: ISO sequence orthology

Any process that activates or increases the frequency, rate or extent of fatty acid transport.

Genes annotated directly (1):
- Erfe (erythroferrone): acts upstream of or within, ISO

Further genes annotated to more specific terms (26):
- Acsl1 (acyl-CoA synthetase long-chain family member 1)
- Acsl5 (acyl-CoA synthetase long-chain family member 5)
- Acsl6 (acyl-CoA synthetase long-chain family member 6)
- Avpr1b (arginine vasopressin receptor 1B)
- Edn1 (endothelin 1)
- Fabp3 (fatty acid binding protein 3)
- Hrh3 (histamine receptor H3)
- Il1a (interleukin 1 alpha)
- Il1b (interleukin 1 beta)
- Map2k6 (mitogen-activated protein kinase kinase 6)
- Mapk9 (mitogen-activated protein kinase 9)
- Mif (macrophage migration inhibitory factor)
- Ntsr1 (neurotensin receptor 1)
- Oxt (oxytocin/neurophysin I prepropeptide)
- P2rx7 (purinergic receptor P2X 7)
- P2ry2 (purinergic receptor P2Y2)
- Pla2g10 (phospholipase A2, group X)
- Pla2g3 (phospholipase A2, group III)
- Pla2g4a (phospholipase A2 group 4A)
- Pla2g6 (phospholipase A2 group VI)
- Pla2r1 (phospholipase A2 receptor 1)
- Ptges (prostaglandin E synthase)
- Sstr4 (somatostatin receptor 4)
- Tnfrsf11a (TNF receptor superfamily member 11A)
- Tnfsf11 (TNF superfamily member 11)
- Trpv4 (transient receptor potential cation channel, subfamily V, member 4)

Identifier: GO:2000193
Parent terms: is a positive regulation of lipid transport; is a positive regulation of organic acid transport; is a regulation of fatty acid transport
Regulates: positively regulates fatty acid transport
Child terms with annotated genes: positive regulation of icosanoid secretion (22); positive regulation of long-chain fatty acid import into cell (4)
